Organism: Candida albicans SC5314
Source: Gene Ontology annotations
Aspect: molecular function
Evidence codes: IBA biological aspect of ancestor; IDA direct assay; IMP mutant phenotype; ISS sequence or structural similarity

Genes annotated directly (5):
- CAALFM_C204830WA (uncharacterized protein): enables, IBA
- CAALFM_C402170CA (putative hydrolase): enables, IBA
- CAALFM_CR08300CA: enables, IBA
- PLB1 (Plb1p): enables, IDA PMID:9748287; IMP PMID:9748287; ISS PMID:9809417
- PLB2 (Plb2p): enables, ISS PMID:10200936

GO term: phosphatidylcholine lysophospholipase A1 activity
Catalysis of the reaction: a 1-acyl-sn-glycero-3-phosphocholine + H2O = a fatty acid + H+ + sn-glycerol 3-phosphocholine.
Identifier: GO:0004622
Synonyms: phosphatidylcholine lysophospholipase A1-type activity
Parent terms: is a lysophospholipase A1 activity
